Nr1h3 (nuclear receptor subfamily 1, group H, member 3)
Mus musculus, TransmiR v3, literature

Activated microRNAs (3):
- mmu-mir-144: PMID 23519695
- mmu-mir-378: Hepa1-6;liver, ChIP, Luciferase reporter assay; PMID 30281809
- mmu-mir-451: PMID 23519695
